C11orf71 (Homo sapiens): relations recorded in curated interaction databases

C11orf71 interacts with APP (BioGRID) [PMID 21832049]; DKKL1 (IntAct/BioGRID) [PMID 21988832]; GPRC5B (IntAct/BioGRID) [PMID 21988832]; HNF4A (BIND) [PMID 14988562]; MNAT1 (BioGRID) [PMID 33961781]; NACC2 (BioGRID) [PMID 33961781]; TPPP2 (BioGRID) [PMID 33961781]; USP34 (BioGRID) [PMID 33961781].